cellular response to vitamin D
Macaca mulatta, Gene Ontology annotations

Any process that results in a change in state or activity of a cell (in terms of movement, secretion, enzyme production, gene expression, etc.) as a result of a vitamin D stimulus.

Identifier: GO:0071305
Synonyms: cellular response to calciferol
Parent terms: is a response to vitamin D; is a cellular response to vitamin; is a cellular response to lipid; is a cellular response to oxygen-containing compound
Child terms with annotated genes: vitamin D receptor signaling pathway (2)
Aspect: biological process
Evidence codes: IEA electronic annotation

Genes annotated directly: involved in, IEA (5):
- CDON (cell adhesion associated, oncogene regulated)
- CYP27B1 (cytochrome P450 family 27 subfamily B member 1)
- FES (FES proto-oncogene, tyrosine kinase)
- SFRP1 (secreted frizzled related protein 1)
- VDR (vitamin D receptor)

Further genes annotated to more specific terms (1):
- NCOA3 (nuclear receptor coactivator 3)
